NUAK2
Homo sapiens, miEAA, NPInter mature

microRNAs (31):
hsa-miR-10b-3p hsa-miR-1252-5p hsa-miR-1264 hsa-miR-1270 hsa-miR-1289 hsa-miR-1291 hsa-miR-1297 hsa-miR-143-3p hsa-miR-15a-3p hsa-miR-15b-3p hsa-miR-16-1-3p hsa-miR-188-3p hsa-miR-195-3p hsa-miR-1972 hsa-miR-214-3p hsa-miR-25-3p hsa-miR-26a-2-3p hsa-miR-26b-3p hsa-miR-296-3p hsa-miR-3119 hsa-miR-3157-5p hsa-miR-3188 hsa-miR-377-3p hsa-miR-424-3p hsa-miR-4465
hsa-miR-4770 hsa-miR-497-3p hsa-miR-6088 hsa-miR-658 hsa-miR-761 hsa-miR-891b
